DMRTA2
Homo sapiens, Harmonizome dataset JASPAR Predicted Human Transcription Factor Targets 2025

Link: https://ncbi.nlm.nih.gov/gene/63950
Set type: transcription factor
Association: target gene-transcription factor associations predicted using known transcription factor binding site motifs
Measurement: association by computational motif search

Genes (651):
CENPS-CORT, H4C15, H3C7, PRR20E, PTH2R, SLFN12, FOXB1, OR4F17, FAM236C, CD99, SLC45A2, MAP3K7CL, ADGRF4, PLPP6, OCA2, GPR34, TRIM77, ZNF417, NANOS2, KLRD1, AMTN, DMRTB1, MOCS2, FAM177B, MIX23,
RBAK-RBAKDN, CCDC66, CLEC1B, LYZL1, ATAT1, OR10X1, SHOC2, SMTN, OR8I2, OR2J3, SPEF1, OR4D1, CEACAM21, OR51A2, NBPF10, NBPF15, PPIAL4E, OR52L1, ZCCHC9, ZNF75A, PLSCR2, NRP2, RGS21, ACSBG1, GNAI1,
CD96, PPP1R9A, PGK1, ATP7A, GFRA2, OR4M2B, ADH1C, CSRP1, SPTSSA, ZNF286A, ZNF146, IL36RN, KLK2, ENPP4, RIMBP2, SCYGR10, TUNAR, MGST1, DLGAP3, HDAC8, CCDC28A, CA3, TMEM106B, AMY1B, FDXACB1,
SLC22A13, OR4A5, CD1E, PCMTD2, SLC14A2, TRAK2, UBAP1L, SGCG, TRNT1, GNMT, ALDH1L1, FAM25G, PEX39, FAM228A, MXRA8, THOC3, KRTAP4-3, CRLF2, SMARCA2, IL36A, NBPF19, MGAM2, ZFP64, GYPE, PIGV,
ASB17, CHURC1-FNTB, SSBP3, TEC, SLCO2B1, RPS27A, ST20-MTHFS, TLR6, MEIOB, CHCHD5, TLR1, CCDC163, MMACHC, PHKA1, TUBG2, CD300LD, MRGPRX2, SCAND1, DHX40, SPINK6, OR4A16, SGCA, SMYD5, TXN2, H2BN1,
MPL, BTRC, DLAT, KRTAP20-3, KCTD18, SMLR1, HIF1AN, POLR1E, MGAM, BTN3A3, TUSC3, ZNF33A, FBF1, UBASH3A, ACOD1, ALPP, TAFA2, KRTAP22-1, PAGE2B, RFTN2, MT2A, ALDH8A1, ITIH4, RTL8C, VWF,
MBTPS2, SCLT1, IFI44, MYADM, RNF144B, ALDH1A1, LRRC1, ABHD2, CCDC190, ERCC6L2, ZFAND2B, H2AC11, PHF8, ENPP7, DHX58, TMEM147, STAT4, ZNF367, PAGE5, UFL1, NPY4R2, LINC02762, ASDURF, RNPEP, IL17F,
CNBD1, GPHRA, PINX1, F9, RAB43, SPATA31A1, SNRPD2, CT47C1, ZSWIM8, EFNA1, CAVIN4, NPHP1, INCENP, DENND1A, ZNF80, TRIM49D2, ETV2, IL5RA, SEMA3C, KLF7, DNAJC5G, UBXN10, SELENOP, SKOR2, OCM2,
TAS2R19, SPDYE3, DDX60L, IFI44L, CLN8, DRC9, MBD3L2B, LMLN, COL10A1, TMED7-TICAM2, BAG3, UBLCP1, SOCS4, DUSP28, AQP8, TBC1D19, GBP5, DNAJC10, GJE1, MAT1A, PTAR1, HERC2, CNKSR3, TRMT11, OR14J1,
DEGS1, ARHGAP15, MCCD1, XRCC5, TTYH2, SLC25A26, RPL3L, GJA9, TARS2, SEMA6A, ADGRL4, COX7B, DENND1C, PGAP1, PELI2, NUGGC, CRIPT, MANBAL, PLEKHG7, TRIM74, POTEI, SCML4, METAP1, RAB6C, ABCA6,
OR52K1, PCDHB4, DCBLD1, TSPAN1, CD207, PI4K2A, MMP12, TRPV6, OR12D1, ZNF678, FSHB, RCAN2, OR2T5, PTPRA, CSNK1G3, OR52N4, PDCD1LG2, RMDN2, OR13G1, HECA, OR2A12, STIM1, PTPN22, CLEC4C, KIF2B,
UBE2V1, PRRC2C, RPRD2, BIRC2, TOP1, ZNF45, TPBG, NCF2, STRIT1, SLC2A2, MLDHR, SMPX, DSC3, NOTCH2NLC, TSSK2, MAP3K4-AS1, OR7A17, GYPB, HSD3B2, DDX42, CHRM5, PLCL2, ATRN, NCAPD2, IFI27,
ASCL3, IFNA8, HTR2A, KIFBP, ANGPTL5, CDK5RAP1, PCDHGA10, DEFB113, CYP2B6, LRIT3, NCAPG, KCNJ15, PIK3CG, NBPF26, PLPPR5, ABCB1, TXNDC8, TTR, PCDHGA9, CYTIP, KLLN, CELF2, HPCAL1, IGFL2, ILDR1,
QPCT, OR51F1, NRDE2, PCM1, CAMSAP3, TNFSF9, RBPJL, ARMC8, USP45, TMEM260, WFS1, DDIAS, CCDC91, SAC3D1, ZNF443, VEPH1, CCDC169-SOHLH2, SACK1A, LCA5, MRPS33, PHACTR3, KLB, KLK6, ADRM1, LPAR4,
SLC38A5, NECAP2, ZNF143, TRMT10C, PATL1, SLC25A21, OPN1SW, OARD1, RBMS3, OLIG1, DRD3, MLLT10, OR2T11, FASTKD2, AGAP2, SMIM13, RAB40A, CLDN24, NXF2B, IQCK, GREM1, CFAP36, H2BC12L, IL33, ZFAND4,
LY6G6F, FCGR1A, HDAC2, SERPINB12, ZNF223, TAS2R16, MTMR9, CEBPZOS, CNTFR, TMPRSS4, GAGE12B, EML6, ZNF892, SLC25A15, ZNF304, SLC17A1, GCNA, SGPP2, ANKS6, KLC3, ZSCAN22, GALNT15, SCN7A, DERA, YAP1,
RNASEH1, RAMP2, MIS18A, ANXA13, TDO2, PAQR3, CCR8, TTPAL, SLC39A1, DPP9, CYP51A1, SMIM36, IMPG2, SERPINB7, OR1L8, DHRS11, PDHA2, TSPAN13, MFSD11, MAGEB1, MYCBP2, DORIP1, ILF2, DNAJB7, PSMA1,
UBE2J1, MAP2K5-DT, OR1J2, MAN2B1, PTPRF, PTPRC, DEUP1, JAML, H2BC4, OR9A2, ZNF350, CT55, OR5M1, KERA, DOK2, KPRP, PCDHGB1, OR52R1, AMY1A, MAPKAPK2, CD200R1, MPZL1, ONECUT1, PPIL2, RNF182,
CAPNS2, LIPH, MRRF, LRRC52, RGPD1, ERC2, TPRX1, PDE3B, OR6J1, WDR83, STK4, DUSP14, COG5, DCAF4, PPP1R7, TIA1, TANK, OR1L6, OR2T2, CLEC12A, PRH1, SFTPA1, RAMAC, IFT122, HBQ1,
CD74, EFTUD2, PGPEP1, SMARCAD1, LUZP1, FTSJ3, ATP1A4, H2BC5, LMBRD1, RCL1, TAS2R14, EPS8L1, TTBK2, USP22, UNC93B1, YBEY, NECTIN4, ZNF671, CD69, MROH9, IRF2-DT, SRI, FGL1, ESM1, HOMER2,
DNAAF19, ZNF404, MCM3AP, DDX1, GPR146, PAGE2, STRADB, MRPS14, SNAPC1, PDGFRB, NUTM2B, ROS1, GCM1, GPR21, LCE3C, SPOP, SOX17, CLCA1, KCTD3, DDX18, OR6S1, ADIPOR2, XAB2, PET100, OR2W1,
CCDC127, OR4Q3, NAIP, TBXA2R, DLC1, MRPL37, GBP7, TTC23L, PPIAL4A, RNF133, RBM23, OSBP, DNM3, RPSA, SCGB1D2, SPEF2, TGM7, NBPF20, ZNG1F, CRTC3, GRIK1, RFPL4B, NXPE4, SPICP3, NOL6,
STOML3, SNAP25, ANGPTL7, SPMIP6, PCDHB14, PCDHA9, CTNNB1, DEFB132, HSPB2, OR2B6, CCNQ, KCNU1, PPIAL4C, LRRC4C, NBPF6, DUSP22, SUGP2, OR14I1, POLA2, EIF4E, CCDC170, OR2T27, ABRAXAS1, ABHD12B, USP50,
CER1, BOLA2B, DMAP1, DCAF7, DYM, OR4F15, SMR3B, RABL6, HNRNPCL4, GDA, CCM2, ARL10, PIF1, CUL1, DNASE2, PRPF38A, CYP4X1, SP140, SMIM44, GUCA1ANB-GUCA1A, KRCC1, NPY5R, TSACC, FAM135A, DDR1,
SVIP, CA1, TRIM16, ZNF835, TINAGL1, PCDHB8, TRIM49, NIPA1, SPATA31A7, EIF4EBP2, SCYGR5, AGTR1, IL32, GOLGA1, JPH1, AMY1C, PRPH2, GDAP1, NDUFB7, UGT1A1, SPATA31A5, ISG20, CCDC70, KLF5, NPTX1,
SGCE, PCDHB15, LUC7L, CDH18, DCANP1, PKNOX1, CLEC6A, POM121L12, RER1, PEG10, GOLT1A, MUC13, WDR75, CDC42BPG, TAS2R4, SSBP1, NR0B1, HOXA4, OR13J1, CHST7, HEATR9, OPN1MW3, DYNAP, APOA2, GPR42,
BPIFB1
